GO term: cytoskeletal motor activity
Species: Xenopus tropicalis
Database: Gene Ontology annotations
Description: Generation of force resulting in movement, for example along a microfilament or microtubule, or in torque resulting in membrane scission or rotation of a flagellum. The energy required is obtained either from the hydrolysis of a nucleoside triphosphate or by an electrochemical proton gradient (proton-motive force).
Identifier: GO:0003774
Parent terms: is a molecular_function
Child terms with annotated genes: microfilament motor activity (42); microtubule motor activity (70)
Aspect: molecular function
Evidence codes: IBA biological aspect of ancestor; IEA electronic annotation

Genes annotated directly (1):
- myl3 (myosin light chain 3): enables, IBA

Genes annotated directly: enables, IEA (95):
- cenpe (centromere protein E)
- kif13a (kinesin family member 13A)
- kif13b (kinesin family member 13B)
- kif14 (kinesin family member 14)
- kif14l (kinesin family member 14 like)
- kif15 (kinesin family member 15)
- kif16b (kinesin family member 16B)
- kif17 (kinesin family member 17)
- kif18a (kinesin family member 18A)
- kif18b (kinesin family member 18B)
- kif19 (kinesin family member 19)
- kif19l (kinesin family member 19 like)
- kif1a (kinesin family member 1A)
- kif1b (kinesin family member 1B)
- kif1c (kinesin family member 1C)
- kif20a (kinesin family member 20A)
- kif20b (kinesin family member 20B)
- kif21a (kinesin family member 21A)
- kif21b (kinesin family member 21B)
- kif22 (kinesin family member 22)
- kif23 (kinesin family member 23)
- kif24 (kinesin family member 24)
- kif26a (kinesin family member 26A)
- kif26b (kinesin family member 26B)
- kif27 (kinesin family member 27)
- kif28 (kinesin-like protein 28)
- kif2a (kinesin heavy chain member 2A)
- kif2c (kinesin family member 2C)
- kif3a (kinesin family member 3A)
- kif3b (kinesin family member 3B)
- kif3c (kinesin family member 3C)
- kif4a (kinesin family member 4A)
- kif5a (kinesin family member 5A)
- kif5b (kinesin family member 5B)
- kif5c (kinesin family member 5C)
- kif6 (kinesin family member 6)
- kif7 (kinesin family member 7)
- kif9 (kinesin family member 9)
- kifc1 (kinesin family member C1)
- kifc2 (kinesin family member C2)
- kifc3 (kinesin family member C3)
- LOC100485637 (myosin-7)
- LOC100490157 (interferon-induced very large GTPase 1)
- LOC100490298 (kinesin-like protein KIN-14R)
- LOC100490836 (kinesin-like protein KIF13B)
- LOC100491511 (interferon-induced very large GTPase 1)
- LOC100493121 (myosin-4)
- LOC100493774 (myosin-10)
- LOC100495065 (myosin-3)
- LOC100495212 (myosin-4-like)
- LOC100495802 (myosin-4-like)
- LOC100495968 (myosin-4)
- LOC101730386 (myosin-4-like)
- LOC101733172 (unconventional myosin-Ig)
- LOC108648793 (kinesin-like protein Klp98A)
- LOC116407776 (kinesin-like protein KIF13B)
- myh11 (myosin heavy chain 11)
- myh13 (myosin, heavy chain 13, skeletal muscle)
- myh15 (myosin heavy chain 15)
- myh2 (myosin, heavy chain 2, skeletal muscle, adult)
- myh3 (myosin, heavy chain 3, skeletal muscle, embryonic)
- myh4 (myosin, heavy chain 4, skeletal muscle)
- myh4l (myosin heavy chain 4 like)
- myh6 (myosin, heavy chain 6, cardiac muscle, alpha)
- myh7b (myosin, heavy chain 7B, cardiac muscle, beta)
- myh7l (myosin, heavy chain 7, cardiac muscle, beta)
- myh8 (myosin, heavy chain 8, skeletal muscle, perinatal)
- myh9 (myosin heavy chain 9)
- myo10 (myosin 10)
- myo10.2 (myosin 10, gene 2)
- myo15a (myosin 15a)
- myo15b (myosin XVB)
- myo16 (myosin XVI)
- myo18b (myosin 18b)
- myo19 (myosin XIX)
- myo1a (myosin IA)
- myo1c (myosin IC)
- myo1d (myosin ID)
- myo1e (myosin IE, gene 1)
- myo1e.2 (myosin IE, gene 2)
- myo1f (myosin IF)
- myo1h (myosin IH)
- myo3a (myosin IIIA)
- myo3b (myosin 3b)
- myo5a (myosin VA)
- myo5b (myosin VB)
- myo5c (myosin VC)
- myo6 (myosin VI)
- myo7a (myosin 7a)
- myo7b (myosin VIIB)
- myo9a (myosin 9a)
- myo9b (myosin IXB)
- stard9 (StAR related lipid transfer domain containing 9)
- XB5900382 (provisional ortholog of myosin heavy chain 3)
- XB5953084 (provisional ortholog of kinesin family member 20A)

Further genes annotated to more specific terms (27):
- dnah1 (dynein axonemal heavy chain 1)
- dnah10 (dynein axonemal heavy chain 10)
- dnah11 (dynein axonemal heavy chain 11)
- dnah12 (dynein, axonemal, heavy chain 12)
- dnah14 (dynein axonemal heavy chain 14)
- dnah2 (dynein, axonemal, heavy chain 2)
- dnah3 (dynein axonemal heavy chain 3)
- dnah5 (dynein axonemal heavy chain 5)
- dnah6 (dynein, axonemal, heavy chain 6)
- dnah7 (dynein, axonemal, heavy chain 7)
- dnah9 (dynein, axonemal, heavy chain 9)
- dync2h1 (dynein, cytoplasmic 2, heavy chain 1)
- kif11 (kinesin family member 11)
- LOC100485792
- LOC100488102 (dynein heavy chain 5, axonemal)
- LOC100490346 (dynein heavy chain 3, axonemal)
- LOC100494653 (chromosome-associated kinesin KIF4-like)
- LOC100495638
- LOC100495690 (myosin-16)
- LOC100497007 (dynein gamma chain, flagellar outer arm)
- LOC100497128 (uncharacterized LOC100497128)
- LOC100497531 (dynein heavy chain 11, axonemal)
- LOC108648901 (uncharacterized LOC108648901)
- LOC116407755 (kinesin-like protein KIF13A)
- myh7
- myl1 (myosin light chain 1)
- myl6 (myosin light chain 6)
